Organism: Homo sapiens
Source: Harmonizome dataset GAD Gene-Disease Associations
Set type: disease
Association: gene-disease associations curated from genetic association studies
Measurement: genetic association by data aggregation from genome-wide association and other genetic association studies

Genes (37):
ADAMTS5, COL1A1, CRP, CYP19A1, DIO2, DIO3, ESR1, ESR2, FRZB, GDF5, GPX1, HFE, HLA-DRB1, IHH, IL10, IL13, IL18R1, IL18RAP, IL1A, IL1B, IL1R1, IL1R2, IL1RN, IL33R, IL36R,
IL4, IL4R, LRCH1, MATN3, NME8, RHOB, SELENOP, SOCS1, THRA, TXNRD2, USP33, VDR

Set: degenerative arthropathy ; osteoarthritis
disease cluster belonging to disease group metabolic (Genetic Association Database)
